# CUCAGCC

Organism: Mus musculus
Source: miEAA, miRBase Seed family mature

microRNAs (1):
mmu-miR-7050-3p
